# parenting

Organism: Homo sapiens
Source: Harmonizome dataset GeneRIF Biological Term Annotations
Set type: biological term
Association: gene-biological term associations from literature-supported statements describing functions of genes
Measurement: association by literature curation

Genes (9):
- MAOA (monoamine oxidase A)
- GABRA6 (gamma-aminobutyric acid type A receptor subunit alpha6)
- DRD4 (dopamine receptor D4)
- BDNF (brain derived neurotrophic factor)
- DRD2 (dopamine receptor D2)
- SLC6A4 (solute carrier family 6 member 4)
- COMT (catechol-O-methyltransferase)
- ESR1 (estrogen receptor 1)
- SLC6A3 (solute carrier family 6 member 3)
